Colon_Craene05_25genes
Homo sapiens, GeneSigDB

Supplementary Table 2b. Genes induced by hSnail

Tissue: Colon
Study organism: Human
Platform: Custom cDNA Array
Source paper: PMID 16024625, SuppTable2b1

Genes (18):
AP3M2, ARIH2, ASNS, CCN1, CCNE1, CDC5L, CLIC4, EIF5, ETV5, GTF2H1, HMGB3, HSD3B1, KCNJ8, MSX1, NEUROD6, SLC7A11, SUGCT, TNC
